regulation of hepatocyte proliferation
Danio rerio, Gene Ontology annotations

Any process that modulates the frequency, rate or extent of hepatocyte proliferation.

Identifier: GO:2000345
Parent terms: is a regulation of epithelial cell proliferation
Regulates: regulates hepatocyte proliferation
Aspect: biological process
Evidence codes: IMP mutant phenotype

Genes annotated directly (1):
- igf2bp1 (insulin like growth factor 2 mRNA binding protein 1): acts upstream of or within, IMP PMID:32240777
